Organism: Macaca mulatta
Source: Gene Ontology annotations
Aspect: biological process
Evidence codes: IBA biological aspect of ancestor; IEA electronic annotation

Genes annotated directly (3):
- LRRK2 (leucine rich repeat kinase 2): involved in, IEA; IBA
- JAGN1 (jagunal homolog 1): involved in, IBA; IEA
- LOC716654 (torsin A interacting protein 2): involved in, IBA; IEA

Genes annotated directly: involved in, IEA (7):
- BNIP1 (BCL2 interacting protein 1)
- LNPK (lunapark, ER junction formation factor)
- MAPK15 (mitogen-activated protein kinase 15)
- SEC16A
- SEC16B
- TMCC1 (transmembrane and coiled-coil domain family 1)
- TOR1B (torsin family 1 member B)

Genes annotated directly: involved in, IBA (4):
- ATL1 (atlastin GTPase 1)
- ATL2 (atlastin GTPase 2)
- ATL3 (atlastin GTPase 3)
- RNF112 (ring finger protein 112)

Further genes annotated to more specific terms (55):
- A0A5F7ZWJ1
- A0A5F8AG07
- A0A5F8AQM4
- BAG6 (BAG cochaperone 6)
- CAMLG (calcium modulating ligand)
- CCDC47 (coiled-coil domain containing 47)
- DMTN (dematin actin binding protein)
- EMC1 (ER membrane protein complex subunit 1)
- EMC10 (ER membrane protein complex subunit 10)
- EMC2 (ER membrane protein complex subunit 2)
- EMC3 (ER membrane protein complex subunit 3)
- EMC4 (ER membrane protein complex subunit 4)
- EMC6 (ER membrane protein complex subunit 6)
- EMC7 (ER membrane protein complex subunit 7)
- EMC8 (ER membrane protein complex subunit 8)
- EMC9 (ER membrane protein complex subunit 9)
- GET1 (guided entry of tail-anchored proteins factor 1)
- GET3 (guided entry of tail-anchored proteins factor 3, ATPase)
- GET4 (guided entry of tail-anchored proteins factor 4)
- LOC713332 (ADP-ribosylation factor-like protein 6-interacting protein 1)
- LOC714226 (BOS complex subunit NOMO1)
- LPCAT3 (lysophosphatidylcholine acyltransferase 3)
- MAN2B1 (mannosidase alpha class 2B member 1)
- MMGT1 (membrane magnesium transporter 1)
- MYZAP (myocardial zonula adherens protein)
- NCLN (nicalin)
- RAB10 (RAB10, member RAS oncogene family)
- RAB18 (RAB18, member RAS oncogene family)
- REEP1 (receptor accessory protein 1)
- REEP2 (receptor accessory protein 2)
- REEP3 (receptor accessory protein 3)
- REEP4 (receptor accessory protein 4)
- RETREG3 (reticulophagy regulator family member 3)
- RTN1 (reticulon 1)
- RTN2 (reticulon 2)
- RTN3 (reticulon 3)
- RTN4 (reticulon 4)
- SEC61A1 (SEC61 translocon subunit alpha 1)
- SGTA (small glutamine rich tetratricopeptide repeat co-chaperone alpha)
- SHTN1 (shootin 1)
- STEEP1 (STING1 ER exit protein 1)
- STX18 (syntaxin 18)
- TMCO1 (transmembrane and coiled-coil domains 1)
- TMEM147 (transmembrane protein 147)
- TMEM33 (transmembrane protein 33)
- TRAM1 (translocation associated membrane protein 1)
- TRAM1L1 (translocation associated membrane protein 1 like 1)
- TRAM2 (translocation associated membrane protein 2)
- UBL4A (ubiquitin like 4A)
- VAPB (VAMP associated protein B and C)
- VCPIP1 (valosin containing protein interacting protein 1)
- WDR83OS (WD repeat domain 83 opposite strand)
- WNK1 (WNK lysine deficient protein kinase 1)
- ZBED3 (zinc finger BED-type containing 3)
- ZFYVE27 (zinc finger FYVE-type containing 27)

GO term: endoplasmic reticulum organization
A process that is carried out at the cellular level which results in the assembly, arrangement of constituent parts, or disassembly of the endoplasmic reticulum.
Identifier: GO:0007029
Synonyms: endoplasmic reticulum organisation; ER organisation
Parent terms: is a organelle organization; part of endomembrane system organization
Child terms with annotated genes: endoplasmic reticulum membrane fusion (5); protein insertion into ER membrane (29); endoplasmic reticulum localization (2); endoplasmic reticulum polarization (1); endoplasmic reticulum tubular network organization (20); endoplasmic reticulum membrane organization (18)
